Organism: Rattus norvegicus
Source: miEAA, miRWalk GO mature

microRNAs (3):
rno-miR-494-3p rno-miR-21-5p rno-miR-132-3p

microRNA set: GO0061002 negative regulation of dendritic spine morphogenesis
